positive regulation of mitotic metaphase/anaphase transition
Caenorhabditis elegans, Gene Ontology annotations

Any process that activates or increases the frequency, rate or extent of the cell cycle process in which a cell progresses from metaphase to anaphase during mitosis, triggered by the activation of the anaphase promoting complex by Cdc20/Sleepy homolog which results in the degradation of Securin.

Identifier: GO:0045842
Synonyms: up regulation of mitotic metaphase/anaphase transition; up-regulation of mitotic metaphase/anaphase transition; upregulation of mitotic metaphase/anaphase transition
Parent terms: is a regulation of mitotic metaphase/anaphase transition; is a positive regulation of mitotic nuclear division; is a positive regulation of mitotic sister chromatid separation; is a positive regulation of mitotic cell cycle phase transition; is a positive regulation of metaphase/anaphase transition of cell cycle
Regulates: positively regulates metaphase/anaphase transition of mitotic cell cycle
Child terms with annotated genes: negative regulation of mitotic spindle assembly checkpoint signaling (1)
Aspect: biological process
Evidence codes: IBA biological aspect of ancestor; IMP mutant phenotype

Genes annotated directly (1):
- cyb-3 (G2/mitotic-specific cyclin-B3): involved in, IMP PMID:21124864

Genes annotated directly: involved in, IBA (5):
- apc-11 (Anaphase-promoting complex subunit 11)
- emb-27 (Cell division cycle protein 16 homolog)
- gfi-3 (Protein gfi-3)
- mat-3 (Cell division cycle protein 23 homolog)
- such-1 (Suppressor of spindle checkpoint defect 1)

Further genes annotated to more specific terms (1):
knl-1
